Gene set: KRI1
Species: Saccharomyces cerevisiae
Database: YeastEnrichr library PPI Hubs BioGRID 2018
Set type: interaction partners of the named gene

Genes (91):
APM1, ASC1, BEM2, BRE5, BUL2, CBF5, CCR4, CKA1, CRM1, DBP3, DHH1, DIA2, DSN1, EDC2, ENP1, ESA1, GAR1, GBP2, GIS2, HAS1, HHF1, HHF2, HHT1, HHT2, HOG1,
HSP82, HTA1, HTA2, IMD2, IMD4, KRE33, KRR1, MAG2, MAK21, MLP2, MMS22, MUS81, MYO1, NHP2, NOC4, NOP1, NOP13, NOP14, NOP56, NOP58, NOP6, PAB1, PHO4, PMP2, PRP43,
PUF3, RMP1, RNA1, RPA135, RPC40, RPC82, RPS0A, RPS10B, RPS11A, RPS13, RPS14A, RPS14B, RPS20, RPS3, RPS4A, RPS5, RPS8A, RPS9B, RPT4, RRP12, RRP5, SBP1, SDCBP2, SGV1, SKI8,
SNR17A, SNR17B, SNR30, SPB4, SPC19, SSA1, TOM1, TSR1, UBP3, URB1, UTP23, UTP4, VAM6, XRN1, YRA1, YTA6
